Gene list: pulmonary artery stenosis
Species: Homo sapiens
Database: Harmonizome dataset HPO Gene-Disease Associations
Description: An abnormal narrowing or constriction of the pulmonary artery, in the main pulmonary artery and/or in the left or right pulmonary artery branches. (Human Phenotype Ontology, HP_0004415)
Link: http://compbio.charite.de/hpoweb/showterm?id=HP:0004415
Set type: phenotype
Association: gene-phenotype associations by mapping disease genes to disease phenotypes
Measurement: association by data aggregation

Genes (13):
NAA10, PIGL, NOTCH2, ELN, GPC6, SLC2A10, MGP, IFT43, NKX2-5, ARHGAP31, JAG1, LTBP4, ZEB2
